Disease: Brown-Vialetto-van Laere syndrome 1
Species: Homo sapiens
Database: GenCC gene-disease validity submissions
Identifier: MONDO:0024537

Genes (1):
- SLC52A3 (solute carrier family 52 member 3): definitive (autosomal recessive, Ambry Genetics); definitive (autosomal recessive, ClinGen) PMID:20206331 PMID:21110228; strong (autosomal recessive, Genomics England PanelApp); strong (autosomal recessive, Labcorp Genetics (formerly Invitae)) PMID:20206331 PMID:22740598; 3 more
